GO term: germ cell nucleus
Species: Arabidopsis thaliana
Database: Gene Ontology annotations
Description: The nucleus of a germ cell, a reproductive cell in multicellular organisms.
Identifier: GO:0043073
Synonyms: germ-cell nucleus
Parent terms: is a nucleus
Child terms with annotated genes: male germ cell nucleus (3)
Aspect: cellular component
Evidence codes: IDA direct assay

Genes annotated directly (3):
- EDA35 (temperature sensing protein-like protein): colocalizes with, IDA PMID:30484867
- MSH4 (MUTS-like protein 4): located in, IDA PMID:15489296
- MSH5 (MUTS-homologue 5): located in, IDA PMID:18318687

Further genes annotated to more specific terms (3):
FBL17, KRP6, ICK5
